# PMC3282745-pone.0031573.s001.xls-Genes Up-Regulated By VPA-Gene Symbol

Organism: Homo sapiens
Source: Enrichr library Rummagene signatures
Set type: gene sets mined from supplementary tables of open-access papers
Resource: https://rummagene.com/

Labelled up (425):
SPINT1, SNAI2, DPYSL5, IQGAP2, FAH, TMEM63C, EPHX3, MLLT3, POU4F1, TMEFF2, VAT1L, DNM3, ADGRB2, TMEM108, MANBA, FXYD7, RGS10, GRK3, EAF2, ERBB4, DYNC2H1, PDGFRL, VCAN, SYP, SLC4A8,
DENND2C, KCNN1, PAQR5, CPED1, TTLL6, USP44, CXADR, EFNA3, SLC30A3, ULBP1, PNMA2, ZFP57, PCDH19, MEGF9, GPR63, SLC9A9, ANO4, MAP1A, NCAM1, SERPINE2, RIPOR2, IGSF3, PAK1, SERPINI1, MAP9,
SGTB, SMIM8, NME5, ENPP2, GMFG, CREG1, GNAZ, GMCL1, MLF1, ATP2A3, RBM11, CLMN, DNAJC5G, FLRT3, CNN1, GPR137C, RDH10, FAM234B, GPX3, PCYOX1L, ASIC1, ZCCHC12, IFI30, SATB2, GPR160,
CLDN10, SCG5, FLVCR2, MT2A, DNM1, BAALC, SLC22A17, TBC1D8, P3H2, PPARGC1A, ASAH1, SYTL2, CREB3L1, LRRC8B, STMN2, ROPN1L, GNG7, CAPS2, HPSE, NPR3, PPM1J, VLDLR, CD24, EXTL2, REEP1,
FGFR4, GLRB, KHK, CA5B, FAM229B, CAMK4, MAPT, UGT8, LRRN1, RSPH4A, CPA4, TEX9, TTLL7, MDH1B, ITGA3, PTPN3, ITGA11, ACSS3, GFPT2, NEFH, ACADSB, TFPI2, ULBP3, PCDH20, ZNF277,
SLC35D4, CCL23, KCNMB4, HLTF, WNK1, TUBB2B, SLC2A4, PRKCB, TIAM1, CCL15, ZCCHC18, IL18, SLC6A15, RHOF, FHIP1A, CCDC28A, PTK2B, PEG10, MAPK8IP1, CABCOCO1, RRAGD, PDE5A, SLC6A1, PARM1, PKP2,
SCUBE1, REEP6, POGLUT2, NNAT, THY1, MICB, OLFML1, SNAP25, ZNF836, ZNF267, REPS2, RNFT2, CTSH, TTYH2, UNC13A, BCKDHB, CMKLR1, GALNT13, ETNK2, MT1X, PITPNM1, ANTXR1, TLCD4, ANKEF1, LRRC49,
TMEM38A, MME, OTULINL, PLCD1, TUFT1, SLC2A12, MAST3, SYN2, STAC2, CRMP1, MICA, TOM1L1, ITGA9, KLHL6, RAB39B, KCNAB2, RHOBTB3, ARHGAP26, RLN2, CORO1A, CLSTN3, NMNAT2, GALNT16, DNER, RECK,
OAS1, NELL2, LRP4, FUCA1, LBH, DUSP10, GPC4, CYP2U1, CA12, ATP1B1, ELMOD1, MOB3B, CADM3, SCAMP5, GMCL2, NBEA, ABAT, ATP1A3, SFRP1, ULBP2, CHRM4, GPC3, CCDC110, CKB, CD274,
RAB3B, BMPR1A, SEMA6A, TEX15, PCSK5, CDON, TMEM59L, EFCAB12, GUCY1B1, CORO2A, PLAT, SORT1, SYNPO2, PRKAA2, KSR2, CNTN1, HLA-DMB, RAB3IP, ENPP5, PLS1, ARRB2, ADGRL1, NEK10, TMEM67, OLFM2,
FAIM2, EFHD1, PPP4R4, LAYN, TEC, SYT13, TSHZ2, SLC17A7, GLIPR2, NDNF, BEX1, SLC46A3, TMOD1, EDNRB, ALDH1L2, CCDC68, CXCL16, KIF1A, PLEKHH2, ELOVL4, NOTCH3, DNAI7, ACSL1, ADD2, KREMEN1,
SLC4A11, NR4A2, ITGA8, ZDHHC23, ALDOC, ENPP1, BEX2, GPR155, PDGFC, EEF1A2, GABRQ, PLA2G12A, ANO5, PCDH17, RAB37, KDR, SPATA6, MAPRE3, TMEM205, ARMH4, SLC25A27, MAOA, STXBP6, GDAP1, SYT1,
CYP2R1, VAV3, SCPEP1, KIF5C, TC2N, GPRC5A, CYFIP2, KIF5A, TXNDC16, F2RL2, SLCO4C1, PMEL, CYP1A1, ALDH4A1, VSNL1, AP1S3, NID2, ELAPOR2, CPM, DOK5, PDE2A, ITM2C, ICAM4, ATRNL1, TMEM38B,
PODXL2, NEO1, XYLT1, RNF157, CFAP263, TSPAN13, NCAM2, WDR17, GABRB3, ZNF841, NAP1L3, APLNR, ENO2, ARRDC4, NDRG2, PCSK1, BBS9, SNAPC1, PCNX2, ATP1B2, ABCG4, EDIL3, SPAG6, RERG, KCNIP2,
AGTPBP1, KCNN3, HYAL1, L1CAM, LRP11, PAIP2B, RAB6B, CYP2S1, ARHGEF26, NENF, DOCK11, LEF1, JAG1, APLP1, CACNG7, SORBS1, GALNT12, SUSD4, DIPK1A, SLC38A3, LRRN3, MAL2, SLC1A1, PPM1L, CTH,
NOSTRIN, INA, EFHC1, SV2A, ARL6, MPP1, PTPRU, TCEA3, PADI2, AK7, ATP6V0A1, SOSTDC1, CLGN, CALCOCO1, RND2, FRAS1, CFAP91, CD82, DNAAF11, CORO6, TMOD2, CELSR3, ITM2A, LAMP3, PGAP1,
SLC48A1, ZCWPW2, RLN1, TSPAN33, RUNDC3A, KCNJ10, TXNIP, DNAJC12, ELOVL7, ANKRD45, MAST1, CLDN6, DOCK5, KIF3A, ELAVL3, PLPPR4, PIGN, ACHE, AREG, CCDC148, GLB1L2, NRIP3, NDRG4, SLC29A4, STC1

Study: PMC3282745
